# SEC22

Organism: Saccharomyces cerevisiae
Source: YeastEnrichr library PPI Hubs BioGRID 2018
Set type: interaction partners of the named gene

Genes (84):
SEC5, COP1, GET3, GOS1, OSH3, BET1, SLF1, SSB1, DGK1, SEC23, SNC2, ATG27, SSB2, VPS34, VPS30, SEC13, PEP12, BFR1, PRM1, SEC8, SSO2, YTP1, ARF1, PBN1, SEC24,
VAM3, SEC27, NYV1, SAR1, VAM7, VTI1, ATG8, SEC62, SED5, SEC31, HEK2, NAB2, BOS1, YKT6, ATG23, GTT1, TLG1, SEC17, YPT1, TIP20, ANP1, CCR4, EXO70, SLY1, EMP47,
GET4, GZF3, SEC15, SEC26, SEC39, USE1, SEC18, CYC2, SEC6, SGT2, OSH2, DHH1, MGA2, STB2, RET2, UFE1, CDC3, SEC21, PEX29, ATG9, MNN2, SEC20, SEC22, SRP54, SEC9,
COG3, SEC28, SEY1, PET9, GLO3, VPS15, SSO1, MDY2, SFT1
